Organism: Xenopus laevis
Source: Xenbase phenotype annotations

Genes whose perturbation gives this phenotype (4):
- wnt5b.S (Wnt family member 5B S homeolog): mRNA injection PMID:18981481
- sfrp5.L (secreted frizzled-related protein 5 L homeolog): morpholino injection PMID:18981481
- wnt5b.L (Wnt family member 5B L homeolog): mRNA injection PMID:18981481
- sfrp5.S (secreted frizzled-related protein 5 S homeolog): morpholino injection PMID:18981481

Phenotype: increased size of the hindgut
An increase in the size of the hindgut.
Identifier: XPO:0129925
Synonyms: enlarged hindgut
